Organism: Homo sapiens
Source: KEA3, HIPPIE library
Content: binding partners from HIPPIE

Interacting proteins (60):
SLC67A1, FITM2, RER1, NAT14, PIGB, YIF1A, ALG10, HCCS, ALG5, LRP6, S1PR2, CERS6, GOLIM4, B4GALT3, LETMD1, KDSR, LPAR1, DGAT1, PGAP4, HBD, LPCAT3, GOLGA5, BMPR1B, C3AR1, TMBIM6,
USP30, REEP4, SLC47A1, PIGM, ARV1, TMEM120B, SLC35F2, TMEM120A, SLC19A2, TNFSF9, HSCB, MTX1, B4GALT1, RDH11, GPR21, ZDHHC6, LRP5, TCTN3, POMT1, CD79B, VIPR2, BRIP1, MT-ND4, GBA1, TMEM39B,
XYLT2, GHITM, GNB2, ATP5MC1, TMPPE, MOCS3, TYW1B, TGFBR1, POMGNT1, CERS2

Kinase: POMK (protein O-mannose kinase)
